# Chondrodysplasia punctata

Organism: Homo sapiens
Source: Enrichr library Jensen DISEASES
Set type: genes associated with a disease
Resource: http://diseases.jensenlab.org/

Genes (39):
ACAA1, AGPS, ANOS1, ARSD, ARSF, ARSH, BGN, CAT, DHCR24, EBP, EBPL, FAR1, GNPAT, HSD17B4, MSMO1, NLGN4X, OSTC, PEX10, PEX12, PEX13, PEX14, PEX16, PEX2, PEX5, PEX6,
PEX7, PHEX, PHYH, PRKX, SC5D, SCP2, SHOX, STS, SUMF1, VCX, VCX2, VCX3A, VCX3B, VKORC1L1
